Organism: Danio rerio
Source: Alliance of Genome Resources disease annotations
Evidence codes: IEA electronic annotation; TAS traceable author statement

Associated genes (9):
- tubb4bb (tubulin, beta 4B class IVbb): implicated via orthology, IEA based on TUB2 (Sce)
- tubb4bl (tubulin, beta 4B class IVb-like): implicated via orthology, IEA based on TUB2 (Sce)
- tubb2b (tubulin, beta 2b): implicated via orthology, IEA based on TUB2 (Sce)
- atp8a2 (ATPase phospholipid transporting 8A2): implicated via orthology, IEA based on Atp8a2 (Mmu)
- zgc:65894 (zgc:65894): implicated via orthology, IEA based on TUB2 (Sce)
- tubb5 (tubulin, beta 5): implicated via orthology, IEA based on TUB2 (Sce)
- tubb2 (tubulin, beta 2A class IIa): implicated via orthology, IEA based on TUB2 (Sce)
- tubb4ba (tubulin, beta 4B class IVba): implicated via orthology, IEA based on TUB2 (Sce)
- ca8 (carbonic anhydrase 8 (inactive)): implicated, TAS PMID:24794067

Further genes annotated to more specific terms (2):
- vldlr (very low density lipoprotein receptor)
- wdr81 (WD repeat domain 81)

Disease: cerebellar ataxia, impaired intellectual development, and dysequilibrium syndrome
A syndrome characterized by congenital onset of nonprogressive cerebellar ataxia, disturbed equilibrium, and mental retardation, associated with cerebellar hypoplasia.
Identifier: DOID:0050997
Synonyms: autosomal recessive cerebellar ataxia with mental retardation; autosomal recessive cerebellar hypoplasia with cerebral gyral simplification; CAMRQ; CAMRQ syndrome; cerebellar ataxia and mental retardation with or without quadrupedal locomotion; cerebellar ataxia, mental retardation, and disequilibrium syndrome
Parent terms: is a autosomal recessive cerebellar ataxia; is a intellectual disability; is a syndrome
Child terms with annotated genes: cerebellar ataxia, impaired intellectual development, and dysequilibrium syndrome 1 (1); cerebellar ataxia, impaired intellectual development, and dysequilibrium syndrome 2 (1); autosomal recessive spinocerebellar ataxia 34 (1); cerebellar ataxia, impaired intellectual development, and dysequilibrium syndrome 4 (1)
